Organism: Danio rerio
Source: Gene Ontology annotations
Aspect: biological process
Evidence codes: IBA biological aspect of ancestor; IEA electronic annotation

Genes annotated directly (1):
- miip (migration and invasion inhibitory protein): involved in, IEA

Genes annotated directly: involved in, IBA (5):
aven, gpr132a, gpr132b, pdik1l, wee1

Further genes annotated to more specific terms (18):
abraxas1, aurkb, babam1, babam2, chek1, chfr, chmp4bb, dtl, ints3, mre11a, mrnip, nabp1a, nabp2, nbn, rad17, ticrr, topbp1, znf830

GO term: negative regulation of G2/M transition of mitotic cell cycle
Any signaling pathway that decreases or inhibits the activity of a cell cycle cyclin-dependent protein kinase to modulate the switch from G2 phase to M phase of the mitotic cell cycle.
Identifier: GO:0010972
Synonyms: negative regulation of mitotic entry
Parent terms: is a regulation of G2/M transition of mitotic cell cycle; is a negative regulation of mitotic cell cycle phase transition; is a negative regulation of cell cycle G2/M phase transition
Regulates: negatively regulates G2/M transition of mitotic cell cycle
Child terms with annotated genes: mitotic G2/M transition checkpoint (16); mitotic cytokinesis checkpoint signaling (2)
